Structure: head (part 4 of 4)
Species: Mus musculus
Database: Alliance of Genome Resources curated wild-type expression
Identifier: EMAPA:31858
Parent terms: is a body region; part of craniocervical region
Child terms with annotated genes: future brain (9282); head mesenchyme (882); ear (3191); eye (6731); nose (4024); brain (11319); cranium (2063); cranial muscle (232); face (2830); future pituitary (165); head bone (1215); head blood vessel (106); head skin (66); head surface ectoderm (255); craniofacial suture (67)
Aspect: anatomical structure
Further genes annotated only to more specific terms: 11067

Genes expressed here, continued:
- Sall4: (TS13, RNA in situ) PMID:30401915; (TS13, RNA in situ) PMID:12826753; 1 more
- Samd1 (sterile alpha motif domain containing 1): (TS17, RT-PCR) PMID:36810619; (TS13, RT-PCR) PMID:36810619; 2 more
- Sap18: (TS21, RNA in situ) PMID:15618518; (TS27, RNA in situ) PMID:15618518
- Satb1: (TS27, RNA in situ) PMID:15618518; (TS21, RNA in situ) PMID:15618518
- Satb2: (TS21, RNA in situ) PMID:15618518
- Sbf2: (TS20, RNA in situ) PMID:16750429; (TS18, RNA in situ) PMID:16750429; 2 more
- Scara5: (TS19, RNA in situ) PMID:16245330
- Scin: (TS21, western) PMID:9819354; (TS22, western) PMID:9819354; 1 more
- Scn8a: (TS20, RT-PCR) PMID:9295353; (TS22, RT-PCR) PMID:9295353
- Scp2: (TS19, northern) PMID:11171065
- Scrg1 (scrapie responsive gene 1): (TS27, northern) PMID:11087671; (TS24, northern) PMID:11087671; 3 more
- Scube3: (TS19, RNA in situ) PMID:17258941
- Sebox: (TS26, northern) PMID:10922053
- Selenon: (TS19, RNA in situ) PMID:19698141; (TS17, RNA in situ) PMID:19698141; 1 more
- Sema3a: (TS20, knock-in reporter) PMID:9331345; (TS27, northern) PMID:7748561; 2 more
- Sema3b: (TS27, northern) PMID:7748561; (TS25, northern) PMID:7748561
- Sema3c: (TS25, northern) PMID:7748561; (TS27, northern) PMID:7748561
- Sema3f: (TS15, RNA in situ) PMID:17443771
- Sema4a: (TS27, northern) PMID:7748561; (TS25, northern) PMID:7748561
- Sema4b: (TS25, northern) PMID:7748561; (TS27, northern) PMID:7748561
- Sema4c: (TS22, northern) PMID:7656991
- Sema5a: (TS27, northern) PMID:8817451; (TS23, northern) PMID:10318831; 2 more
- Sema5b (sema domain, seven thrombospondin repeats (type 1 and type 1-like), transmembrane domain (TM) and short cytoplasmic domain, (semaphorin) 5B): (TS27, northern) PMID:8817451; (TS25, northern) PMID:8817451
- Sephs2: (TS23, northern) PMID:8986768; (TS19, northern) PMID:8986768
- Septin2: (TS18, northern) PMID:1378265; (TS16, northern) PMID:1378265
- Septin5: (TS20, knock-in reporter) PMID:24194600
- Serf1 (small EDRK-rich factor 1): (TS21, RT-PCR) PMID:37130781
- Serf2: (TS21, RT-PCR) PMID:37130781
- Serpina5: (TS22, immunohistochemistry) PMID:20229239
- Serpine1: (TS17, RT-PCR) PMID:29391420
- Serpine2: (TS17, RNA in situ) PMID:8306878
- Sertad1: (TS21, RNA in situ) PMID:15618518
- Sertad2: (TS21, RNA in situ) PMID:15618518
- Set: (TS13, RNA in situ) PMID:15703188
- Sf1: (TS21, RNA in situ) PMID:15618518
- Sf3a2: (TS19, RNase protection) PMID:8541848
- Sf3b4: (TS20, RNA in situ) PMID:31900962; (TS17, RNA in situ) PMID:31900962
- Sfrp1: (TS15, RNA in situ) PMID:9739103; (TS17, RNA in situ) PMID:9739103
- Sfrp2: (TS23, RNA in situ) PMID:9739103
- Sh3rf1: (TS21, RNA in situ) PMID:15618518
- Sharpin: (TS21, RT-PCR) PMID:20956555
- Shh: (TS12, RNA in situ) PMID:8595881; (TS23, RNA in situ) PMID:34353359; 11 more
- Shmt2: (TS21, RT-PCR) PMID:18228065
- Shox2: (TS21, RNA in situ) PMID:15618518; (TS18, RNA in situ) PMID:9466998; 3 more
- Siae: (TS19, northern) PMID:8662838; (TS23, northern) PMID:8662838
- Siah1a: (TS17, northern) PMID:8404535; (TS22, northern) PMID:8404535; 5 more
- Siah2: (TS25, northern) PMID:8404535; (TS17, northern) PMID:8404535; 6 more
- Sigmar1: (TS20, RNA in situ) PMID:14622179
- Sim1: (TS21, RNA in situ) PMID:15618518
- Sim2 (single-minded family bHLH transcription factor 2): (TS21, RNA in situ) PMID:15618518
- Sin3a (SIN3 transcription regulator family member A): (TS21, RNA in situ) PMID:15618518; (TS27, RNA in situ) PMID:15618518
- Sin3b: (TS21, RNA in situ) PMID:15618518; (TS27, RNA in situ) PMID:15618518
- Sirt1 (sirtuin 1): (TS13, RT-PCR) PMID:15799026
- Six1: (TS13, RT-PCR) PMID:20589882; (TS21, RT-PCR) PMID:19102749; 3 more
- Six2: (TS23, RT-PCR) PMID:19102749; (TS19, RT-PCR) PMID:18570229; 4 more
- Six3: (TS11, RNA in situ) PMID:20730911; (TS21, RNA in situ) PMID:15618518; 6 more
- Six4: (TS23, RT-PCR) PMID:19102749; (TS21, RT-PCR) PMID:19102749; 1 more
- Six5: (TS23, RT-PCR) PMID:19102749; (TS21, RT-PCR) PMID:19102749; 2 more
- Six6: (TS21, RT-PCR) PMID:19102749; (TS21, RNA in situ) PMID:15618518; 2 more
- Skp1: (TS21, RNA in situ) PMID:15618518; (TS27, RNA in situ) PMID:15618518
- Slain1: (TS24, western) PMID:23077057; (TS26, western) PMID:23077057
- Slain2: (TS24, western) PMID:23077057; (TS26, western) PMID:23077057
- Slc12a2: (TS22, immunohistochemistry) PMID:26110920
- Slc12a5: (TS22, immunohistochemistry) PMID:26110920
- Slc17a5: (TS19, immunohistochemistry) PMID:16023578
- Slc17a6: (TS17, RT-PCR) PMID:17651422; (TS19, RT-PCR) PMID:17651422
- Slc17a7: (TS19, RT-PCR) PMID:17651422; (TS17, RT-PCR) PMID:17651422
- Slc18a2: (TS18, RT-PCR) PMID:10051314
- Slc1a4: (TS21, RT-PCR) PMID:18228065
- Slc22a2: (TS18, RT-PCR) PMID:10051314
- Slc23a3 (solute carrier family 23 (nucleobase transporters), member 3): (TS23, northern) PMID:7588067
- Slc25a3: (TS24, RT-PCR) PMID:25313962
- Slc26a1: (TS21, RT-PCR) PMID:39508796; (TS15, RT-PCR) PMID:39508796; 2 more
- Slc26a2: (TS15, RT-PCR) PMID:39508796; (TS20, RT-PCR) PMID:39508796; 2 more
- Slc27a2: (TS22, northern) PMID:9559670; (TS20, northern) PMID:9559670
- Slc2a3: (TS20, RT-PCR) PMID:24249052; (TS17, RT-PCR) PMID:24249052; 1 more
- Slc2a4: (TS22, western) PMID:10965149
- Slc30a7: (TS21, RNA in situ) PMID:15618518; (TS27, RNA in situ) PMID:15618518
- Slc38a4: (TS23, RT-PCR) PMID:11820791
- Slc6a9: (TS27, RNase protection) PMID:7891186; (TS25, RNase protection) PMID:7891186
- Slc7a3 (solute carrier family 7 (cationic amino acid transporter, y+ system), member 3): (TS21, RT-PCR) PMID:18228065
- Slc7a5: (TS21, RT-PCR) PMID:18228065
- Slitrk6 (SLIT and NTRK-like family, member 6): (TS13, RNA in situ) PMID:14643680
- Smad1: (TS20, RT-PCR) PMID:18446813; (TS22, western) PMID:18446813; 7 more
- Smad2: (TS21, RNA in situ) PMID:15618518
- Smad4: (TS23, RT-PCR) PMID:12421925; (TS21, RNA in situ) PMID:15618518; 1 more
- Smad5: (TS17, immunohistochemistry) PMID:18985738; (TS20, western) PMID:18446813; 6 more
- Smad9: (TS17, immunohistochemistry) PMID:18985738; (TS21, western) PMID:16101586; 1 more
- Smarca4: (TS21, RNA in situ) PMID:15618518; (TS27, RNA in situ) PMID:15618518
- Smarca5: (TS21, RNA in situ) PMID:15618518; (TS27, RNA in situ) PMID:15618518
- Smarcb1: (TS27, RNA in situ) PMID:15618518; (TS21, RNA in situ) PMID:15618518
- Smarcc1: (TS21, RNA in situ) PMID:15618518; (TS27, RNA in situ) PMID:15618518
- Smarcd1: (TS21, RNA in situ) PMID:15618518; (TS27, RNA in situ) PMID:15618518
- Smarcd2: (TS27, RNA in situ) PMID:15618518; (TS21, RNA in situ) PMID:15618518
- Smarcd3: (TS21, RNA in situ) PMID:15618518
- Smarce1 (SWI/SNF related BAF chromatin remodeling complex subunit E1): (TS21, RNA in situ) PMID:15618518; (TS27, RNA in situ) PMID:15618518
- Smn1: (TS22, western) PMID:19642194
- Snai1: (TS21, RNA in situ) PMID:15618518; (TS27, RNA in situ) PMID:15618518
- Snai2: (TS15, RT-PCR) PMID:23261931; (TS13, RT-PCR) PMID:23261931; 2 more
- Snapc4: (TS21, RNA in situ) PMID:15618518
- Sned1: (TS21, knock-in reporter) PMID:33012048
- Snord95 (small nucleolar RNA, C/D box 95): (TS21, northern) PMID:23212600
- Snord96a: (TS21, northern) PMID:23212600
- Snu13 (SNU13 homolog, small nuclear ribonucleoprotein (U4/U6.U5)): (TS17, RNA in situ) PMID:15031102
- Snx3: (TS15, knock-in reporter) PMID:33214242
- Sod2: (TS21, western) PMID:25215947
- Sorbs1: (TS28, RT-PCR) PMID:22846424; (TS21, RT-PCR) PMID:22846424
- Sos1 (SOS Ras/Rac guanine nucleotide exchange factor 1): (TS25, northern) PMID:1631150; (TS21, northern) PMID:1631150; 3 more
- Sos2: (TS20, northern) PMID:1631150; (TS16, northern) PMID:1631150; 3 more
- Sox1: (TS13, knock-in reporter) PMID:12923295; (TS17, RT-PCR) PMID:25664857; 1 more
- Sox10: (TS21, RNA in situ) PMID:15618518; (TS27, RNA in situ) PMID:15618518
- Sox13: (TS21, RNA in situ) PMID:15618518
- Sox14: (TS21, RNA in situ) PMID:15618518; (TS27, RNA in situ) PMID:15618518
- Sox18: (TS27, RNA in situ) PMID:15618518; (TS21, RNA in situ) PMID:15618518
- Sox2: (TS19, RNase protection) PMID:8625802; (TS17, RT-PCR) PMID:25664857; 5 more
- Sox21: (TS27, RNA in situ) PMID:15618518; (TS21, RNA in situ) PMID:15618518
- Sox3: (TS19, RNase protection) PMID:8625802; (TS17, northern) PMID:8625802; 1 more
- Sox4: (TS27, RNA in situ) PMID:15618518; (TS13, RT-PCR) PMID:15799026; 2 more
- Sox5: (TS21, RNA in situ) PMID:15618518; (TS27, RNA in situ) PMID:15618518
- Sox6: (TS20, RNA in situ) PMID:16462943; (TS27, RNA in situ) PMID:15618518; 1 more
- Sox7: (TS21, RNA in situ) PMID:15618518
- Sox9: (TS27, RNA in situ) PMID:15618518; (TS28, western) PMID:24155239; 1 more
- Sp1: (TS21, RNA in situ) PMID:15618518; (TS21, RNase protection) PMID:1989904; 1 more
- Sp3: (TS27, RNA in situ) PMID:15618518; (TS21, RNA in situ) PMID:15618518
- Sp4: (TS21, RNA in situ) PMID:15618518
- Sp5: (TS17, RT-PCR) PMID:16893423
- Sp6: (TS27, RNA in situ) PMID:15618518; (TS21, RNA in situ) PMID:15618518
- Sp7: (TS21, RNA in situ) PMID:15618518; (TS27, RNA in situ) PMID:15618518
- Spata6: (TS26, RT-PCR) PMID:12652657
- Spdef: (TS27, RNA in situ) PMID:15618518
- Spi1: (TS21, RNA in situ) PMID:15618518
- Spp1: (TS27, northern) PMID:11472836
- Spred1 (sprouty protein with EVH-1 domain 1, related sequence): (TS20, RT-PCR) PMID:20934536
- Spred2: (TS20, RT-PCR) PMID:20934536
- Spred3: (TS20, RT-PCR) PMID:20934536
- Spry1: (TS15, RNA in situ) PMID:22674535; (TS20, RT-PCR) PMID:20934536
- Spry2: (TS20, RNA in situ) PMID:11960706; (TS20, RT-PCR) PMID:20934536; 1 more
- Spry3: (TS20, RT-PCR) PMID:20934536
- Spry4: (TS20, RT-PCR) PMID:20934536
- Sqstm1: (TS21, RNA in situ) PMID:15618518
- Srebf1: (TS21, RNA in situ) PMID:15618518; (TS27, RNA in situ) PMID:15618518
- Srf: (TS21, RNA in situ) PMID:15618518
- Srfbp1: (TS13, RT-PCR) PMID:17931718
- Ssbp3 (single-stranded DNA binding protein 3): (TS15, RT-PCR) PMID:25664857
- Ssrp1: (TS21, RNA in situ) PMID:15618518; (TS27, RNA in situ) PMID:15618518
- Sst (somatostatin): (TS20, knock-in reporter) PMID:24194600
- St18 (suppression of tumorigenicity 18): (TS17, RT-PCR) PMID:24214099
- St6gal2: (TS21, RNA in situ) PMID:15618518
- Stat1: (TS27, RNA in situ) PMID:15618518; (TS21, RNA in situ) PMID:15618518; 2 more
- Stat2: (TS21, RNA in situ) PMID:15618518
- Stat3: (TS27, RNA in situ) PMID:15618518; (TS21, RNA in situ) PMID:15618518
- Stat5a: (TS21, RNA in situ) PMID:15618518
- Stat5b: (TS21, RNA in situ) PMID:15618518
- Stat6: (TS21, RNA in situ) PMID:15618518
- Stk40: (TS21, western) PMID:31092598
- Supt5: (TS27, RNA in situ) PMID:15618518
- T: (TS13, RT-PCR) PMID:10529424; (TS12, RT-PCR) PMID:10529424
- Tacc2: (TS21, RNA in situ) PMID:15618518; (TS27, RNA in situ) PMID:15618518
- Tacc3: (TS21, RNA in situ) PMID:15618518
- Taf1: (TS27, RNA in situ) PMID:15618518; (TS21, RNA in situ) PMID:15618518; 1 more
- Taf10: (TS20, RNA in situ) PMID:12773572
- Tal1: (TS14, RT-PCR) PMID:10529424; (TS21, RNA in situ) PMID:15618518; 2 more
- Tal2: (TS21, RNA in situ) PMID:15618518; (TS22, northern) PMID:9931488; 5 more
- Tango2: (TS14, RNA in situ) PMID:8268909
- Tasp1: (TS17, western) PMID:25664857
- Tbp: (TS17, western) PMID:25664857
- Tbpl1: (TS21, RNA in situ) PMID:15618518
- Tbr1: (TS16, RNA in situ) PMID:11731460
- Tbrg1: (TS17, RNA in situ) PMID:15031102
- Tbx1: (TS20, RNA in situ) PMID:12915323; (TS15, RNA in situ) PMID:11412027
- Tbx15: (TS18, RT-PCR) PMID:15615879; (TS20, RNA in situ) PMID:9693034; 5 more
- Tbx2: (TS21, RNA in situ) PMID:15618518; (TS21, RNA in situ) PMID:18534921; 3 more
- Tbx21: (TS27, RNA in situ) PMID:15618518; (TS21, RNA in situ) PMID:15618518
- Tbx22: (TS19, RT-PCR) PMID:12666195
- Tbx3: (TS15, RNA in situ) PMID:8853987
- Tbx4: (TS21, RNA in situ) PMID:15618518; (TS27, RNA in situ) PMID:15618518
- Tbx5 (T-box 5): (TS21, RNA in situ) PMID:15618518; (TS27, RNA in situ) PMID:15618518
- Tcea1: (TS21, RNA in situ) PMID:15618518; (TS27, RNA in situ) PMID:15618518
- Tcf12: (TS21, RNA in situ) PMID:15618518; (TS27, RNA in situ) PMID:15618518
- Tcf20: (TS21, RNA in situ) PMID:15618518; (TS27, RNA in situ) PMID:15618518
- Tcf21: (TS23, northern) PMID:9545526; (TS21, RNA in situ) PMID:15618518
- Tcf3: (TS25, northern) PMID:12200424; (TS20, northern) PMID:12200424; 6 more
- Tcf4 (transcription factor 4): (TS27, RNA in situ) PMID:15618518; (TS21, RNA in situ) PMID:15618518
- Tcf7: (TS19, RNA in situ) PMID:19303461; (TS27, RNA in situ) PMID:15618518; 3 more
- Tcf7l1: (TS19, RNA in situ) PMID:19303461; (TS13, RNA in situ) PMID:9488439; 4 more
- Tcf7l2: (TS21, western) PMID:21856776; (TS27, RNA in situ) PMID:15618518; 12 more
- Tcirg1: (TS13, RNA in situ) PMID:11393791
- Tcof1 (treacle ribosome biogenesis factor 1): (TS13, RNA in situ) PMID:9158147
- Tead1: (TS21, RNA in situ) PMID:15618518
- Tead2: (TS27, RNA in situ) PMID:15618518; (TS21, RNA in situ) PMID:15618518
- Tead3: (TS21, RNA in situ) PMID:15618518
- Tead4 (TEA domain family member 4): (TS21, RNA in situ) PMID:15618518
- Tenm3: (TS23, RNA in situ) PMID:12915301
- Tenm4: (TS17, RNA in situ) PMID:12915301
- Tert (telomerase reverse transcriptase): (TS23, RNase protection) PMID:9582020
- Tes: (TS12, knock-in reporter) PMID:17937400; (TS15, knock-in reporter) PMID:17937400; 2 more
- Tesc: (TS19, RNA in situ) PMID:19345287
- Tfap2a: (TS17, RT-PCR) PMID:20016822; (TS21, RNase protection) PMID:1989904; 8 more
- Tfap2b: (TS20, RT-PCR) PMID:11553286; (TS27, RNA in situ) PMID:15618518; 3 more
- Tfap2c: (TS21, RNA in situ) PMID:15618518; (TS20, RT-PCR) PMID:11553286; 1 more
- Tfap2d: (TS27, RNA in situ) PMID:15618518; (TS21, RNA in situ) PMID:15618518
- Tfap4: (TS21, RNA in situ) PMID:15618518
- Tfcp2: (TS21, RNA in situ) PMID:15618518
- Tfcp2l1: (TS27, RNA in situ) PMID:15618518
- Tfdp1: (TS21, RNA in situ) PMID:15618518; (TS27, RNA in situ) PMID:15618518
- Tfe3: (TS21, RNA in situ) PMID:15618518; (TS26, RT-PCR) PMID:12652657
- Tfeb: (TS21, RNA in situ) PMID:15618518; (TS27, RNA in situ) PMID:15618518; 1 more
- Tfec: (TS21, RNA in situ) PMID:15618518
- Tfpi2: (TS24, northern) PMID:8945635
- Tgfb1: (TS20, RT-PCR) PMID:8138038; (TS21, RT-PCR) PMID:8138038
- Tgfb1i1: (TS21, RNA in situ) PMID:15618518
- Tgfb2: (TS18, RT-PCR) PMID:15615879; (TS17, RT-PCR) PMID:15615879
- Tgif1: (TS21, RNA in situ) PMID:15618518; (TS22, western) PMID:29391420; 2 more
- Tgif2: (TS21, RNA in situ) PMID:15618518
- Tgm3: (TS20, knock-in reporter) PMID:24194600
- Thbs1: (TS20, northern) PMID:1371115; (TS17, northern) PMID:1371115
- Thbs2: (TS20, northern) PMID:1371115
- Thra: (TS21, RNA in situ) PMID:15618518; (TS27, RNA in situ) PMID:15618518
- Thrb: (TS22, RT-PCR) PMID:9048636; (TS20, RT-PCR) PMID:9048636; 1 more
- Tle1 (transducin-like enhancer of split 1): (TS13, immunohistochemistry) PMID:20108349; (TS13, RNA in situ) PMID:20108349; 3 more
- Tle4 (transducin-like enhancer of split 4): (TS21, western) PMID:10781944
- Tle5: (TS20, northern) PMID:8369224; (TS19, RNA in situ) PMID:24146773
- Tlx1: (TS21, RNA in situ) PMID:15618518
- Tlx2: (TS21, RNA in situ) PMID:15618518
- Tlx3 (T cell leukemia, homeobox 3): (TS27, RNA in situ) PMID:15618518; (TS21, RNA in situ) PMID:15618518
- Tmbim6 (transmembrane BAX inhibitor motif containing 6): (TS17, RNA in situ) PMID:15031102
- Tmem26 (transmembrane protein 26): (TS19, RNA in situ) PMID:21980401
- Tmsb10: (TS24, RT-PCR) PMID:19233202; (TS26, RT-PCR) PMID:19233202; 1 more
- Tmsb15a: (TS26, RT-PCR) PMID:19233202; (TS25, RT-PCR) PMID:19233202; 1 more
- Tmsb15b1: (TS25, RT-PCR) PMID:19233202; (TS24, RT-PCR) PMID:19233202; 1 more
- Tmsb15b2 (thymosin beta 15b2): (TS25, RT-PCR) PMID:19233202; (TS24, RT-PCR) PMID:19233202; 1 more
- Tmsb15l: (TS24, RT-PCR) PMID:19233202; (TS26, RT-PCR) PMID:19233202; 1 more
- Tmsb4x (thymosin, beta 4, X chromosome): (TS26, RT-PCR) PMID:19233202; (TS24, RT-PCR) PMID:19233202; 1 more
- Tnf (tumor necrosis factor): (TS20, RT-PCR) PMID:8138038; (TS21, RT-PCR) PMID:8138038
- Tnfrsf1a: (TS18, RT-PCR) PMID:15615879; (TS21, RT-PCR) PMID:8138038; 2 more
- Tnfrsf1b: (TS20, RT-PCR) PMID:8138038; (TS21, RT-PCR) PMID:8138038
- Tnfrsf23: (TS25, northern) PMID:12102730
- Tnip1: (TS24, western) PMID:29203883
- Tnk2: (TS20, western) PMID:8861907
- Toe1: (TS21, RNA in situ) PMID:15618518
- Tomm20: (TS21, western) PMID:25215947
- Tomm6: (TS21, RNA in situ) PMID:15618518
- Tox: (TS21, RNA in situ) PMID:15618518
- Tox4: (TS21, RNA in situ) PMID:15618518
- Tph1: (TS17, western) PMID:28031476
- Trak1: (TS27, western) PMID:23395375; (TS26, western) PMID:23395375; 3 more
- Trak2: (TS26, western) PMID:23395375; (TS24, western) PMID:23395375; 3 more
- Trh: (TS17, RT-PCR) PMID:24249052; (TS20, RT-PCR) PMID:24249052; 1 more
- Trim13: (TS27, RNA in situ) PMID:15618518
- Trim14: (TS21, RNA in situ) PMID:15618518
- Trim2: (TS27, RNA in situ) PMID:15618518; (TS21, RNA in situ) PMID:15618518
- Trim24: (TS21, RNA in situ) PMID:15618518
- Trim27: (TS27, RNA in situ) PMID:15618518; (TS21, RNA in situ) PMID:15618518
- Trim28 (tripartite motif-containing 28): (TS21, RNA in situ) PMID:15618518; (TS27, RNA in situ) PMID:15618518
- Trim3: (TS27, RNA in situ) PMID:15618518; (TS21, RNA in situ) PMID:15618518
- Trim30a: (TS21, RNA in situ) PMID:15618518
- Trim33: (TS21, RNA in situ) PMID:15618518; (TS27, RNA in situ) PMID:15618518
- Trim35: (TS21, RNA in situ) PMID:15618518
- Trim45: (TS21, RNA in situ) PMID:15618518
- Trim54: (TS24, RNA in situ) PMID:10953002
- Trim59 (tripartite motif-containing 59): (TS21, RNA in situ) PMID:15618518
- Trim62: (TS21, RNA in situ) PMID:15618518
- Trim71: (TS15, RNA in situ) PMID:26057209
- Trim9 (tripartite motif-containing 9): (TS21, RNA in situ) PMID:15618518; (TS27, RNA in situ) PMID:15618518
- Trip6: (TS21, RNA in situ) PMID:15618518
- Trp53: (TS21, RNA in situ) PMID:15618518; (TS27, RNA in situ) PMID:15618518; 1 more
- Trp63: (TS17, RT-PCR) PMID:26690418; (TS13, RT-PCR) PMID:26690418; 1 more
- Trpc6: (TS20, knock-in reporter) PMID:24194600
- Trps1: (TS17, RNA in situ) PMID:18054290; (TS17, RNA in situ) PMID:14516672; 9 more
- Tsc22d1: (TS21, RT-PCR) PMID:16759280; (TS20, RT-PCR) PMID:16759280; 1 more
- Tsc22d3: (TS27, RNA in situ) PMID:15618518; (TS21, RNA in situ) PMID:15618518
- Tsc22d4: (TS27, RNA in situ) PMID:15618518; (TS21, RNA in situ) PMID:15618518
- Ttc19: (TS17, RNA in situ) PMID:15031102
- Ttn: (TS20, RNA in situ) PMID:10330145
- Tuba1a: (TS17, RT-PCR) PMID:20466094
- Tuba8: (TS17, RT-PCR) PMID:20466094
- Tubb2b: (TS17, RT-PCR) PMID:20466094
- Tubb3 (tubulin, beta 3 class III): (TS17, RT-PCR) PMID:20466094
- Tube1: (TS19, RT-PCR) PMID:24307298
- Tulp3: (TS22, western) PMID:41091799; (TS22, RT-PCR) PMID:41091799
- Twist1: (TS15, RNA in situ) PMID:7789282; (TS21, RNA in situ) PMID:15618518
- Twsg1: (TS23, RT-PCR) PMID:12421925
- Txk: (TS21, northern) PMID:7542761
- Tyms: (TS20, knock-in reporter) PMID:24194600
- Tyro3: (TS22, RNase protection) PMID:7857657
- Ube3a: (TS28, western) PMID:24155239
- Ube3c: (TS20, knock-in reporter) PMID:24194600
- Ubp1: (TS21, RNA in situ) PMID:15618518
- Ucma: (TS27, northern) PMID:17707622
- Uhrf1: (TS27, RNA in situ) PMID:15618518; (TS21, RNA in situ) PMID:15618518
- Uhrf2 (ubiquitin-like, containing PHD and RING finger domains 2): (TS21, RNA in situ) PMID:15618518
- Usf1: (TS27, RNA in situ) PMID:15618518; (TS21, RNA in situ) PMID:15618518
- Usf2: (TS21, RNA in situ) PMID:15618518
- Usp29: (TS22, RT-PCR) PMID:10958632; (TS17, RNA in situ) PMID:10958632
- Usp8 (ubiquitin specific peptidase 8): (TS17, western) PMID:20633544; (TS22, western) PMID:20633544; 3 more
- Vangl2: (TS21, western) PMID:16962386
- Vasp: (TS21, western) PMID:10069337
- Vav2: (TS20, northern) PMID:8710375; (TS27, northern) PMID:8710375; 2 more
- Vax1: (TS27, RNA in situ) PMID:15618518; (TS21, RNA in situ) PMID:15618518
- Vax2os: (TS17, RT-PCR) PMID:15703187; (TS15, RT-PCR) PMID:15703187
- Vcan: (TS21, RT-PCR) PMID:26385570; (TS19, RT-PCR) PMID:26385570; 7 more
- Vcl: (TS20, western) PMID:8861907
- Vdr: (TS27, RNA in situ) PMID:15618518; (TS21, RNA in situ) PMID:15618518
- Vegfa (vascular endothelial growth factor A): (TS19, RT-PCR) PMID:38237079; (TS19, RT-PCR) PMID:21803034; 2 more
- Vezf1: (TS14, RNA in situ) PMID:11934854; (TS21, RNA in situ) PMID:15618518
- Vgll3: (TS21, RNA in situ) PMID:19118645; (TS20, RNA in situ) PMID:19118645
- Vhl: (TS21, RNA in situ) PMID:8521303; (TS24, RNA in situ) PMID:8521303
- Vim: (TS13, RT-PCR) PMID:23261931; (TS15, RT-PCR) PMID:23261931
- Vps25: (TS17, knock-in reporter) PMID:37573008; (TS17, immunohistochemistry) PMID:37573008; 1 more
- Vps26b: (TS27, RNA in situ) PMID:15618518; (TS21, RNA in situ) PMID:15618518
- Vps36: (TS17, immunohistochemistry) PMID:37573008
- Vps37a: (TS17, immunohistochemistry) PMID:37573008; (TS15, immunohistochemistry) PMID:37573008
- Vps39: (TS20, knock-in reporter) PMID:24194600
- Vps4a: (TS17, immunohistochemistry) PMID:37573008; (TS15, immunohistochemistry) PMID:37573008
- Vps4b: (TS17, immunohistochemistry) PMID:37573008; (TS15, immunohistochemistry) PMID:37573008
- Vps72: (TS27, RNA in situ) PMID:15618518; (TS21, RNA in situ) PMID:15618518
- Vsx2: (TS21, RNA in situ) PMID:15618518; (TS21, RNA in situ) PMID:7914735; 1 more
- Vtn: (TS17, RT-PCR) PMID:16893423
- Wnt1: (TS22, western) PMID:23648512; (TS17, RNA in situ) PMID:11731460; 5 more
- Wnt10a: (TS23, northern) PMID:8875992; (TS20, northern) PMID:8875992
- Wnt10b: (TS24, northern) PMID:9393971; (TS20, northern) PMID:8875992; 2 more
- Wnt16: (TS19, RNA in situ) PMID:18364260
- Wnt3: (TS17, RT-PCR) PMID:15690355; (TS17, RT-PCR) PMID:16893423
- Wnt3a: (TS14, RT-PCR) PMID:7482350; (TS17, RT-PCR) PMID:16893423; 1 more
- Wnt4: (TS19, RNA in situ) PMID:10415363
- Wnt5a: (TS15, RNA in situ) PMID:41253813; (TS17, northern) PMID:2279700; 2 more
- Wnt5b: (TS22, northern) PMID:2279700; (TS17, northern) PMID:2279700
- Wnt7b: (TS14, RT-PCR) PMID:18452488
- Wnt8b: (TS14, RT-PCR) PMID:18452488
- Wnt9b: (TS17, RT-PCR) PMID:15690355
- Wt1: (TS21, RNA in situ) PMID:15618518
- Xbp1: (TS27, RNA in situ) PMID:15618518; (TS21, RNA in situ) PMID:15618518
- Xpo5: (TS17, RNA in situ) PMID:15031102
- Xrcc4: (TS13, RT-PCR) PMID:24913804; (TS15, RT-PCR) PMID:24913804
- Yaf2 (YY1 associated factor 2): (TS16, RNA in situ) PMID:14557078
- Ybx1: (TS21, RNA in situ) PMID:17082189
- Zbtb1: (TS21, RNA in situ) PMID:15618518
- Zbtb18: (TS21, RNA in situ) PMID:15618518; (TS27, RNA in situ) PMID:15618518
- Zbtb20: (TS21, RNA in situ) PMID:15618518
- Zbtb6: (TS21, RNA in situ) PMID:15618518; (TS27, RNA in situ) PMID:15618518
- Zbtb7a: (TS27, RNA in situ) PMID:15618518; (TS21, RNA in situ) PMID:15618518
- Zbtb7b: (TS27, RNA in situ) PMID:15618518; (TS21, RNA in situ) PMID:15618518
- Zcchc14: (TS21, RNA in situ) PMID:15618518
- Zdbf2: (TS25, RT-PCR) PMID:24589776
- Zdhhc2: (TS21, RNA in situ) PMID:15618518
- Zeb1: (TS12, RNA in situ) PMID:9389660
- Zfand6: (TS21, RNA in situ) PMID:15618518
- Zfhx2 (zinc finger homeobox 2): (TS21, RNA in situ) PMID:15618518
- Zfhx3: (TS21, RNA in situ) PMID:15618518; (TS27, RNA in situ) PMID:15618518
- Zfhx4: (TS21, RNA in situ) PMID:15618518
- Zfp105 (zinc finger protein 105): (TS13, RT-PCR) PMID:15799026
- Zfp11 (zinc finger protein 11): (TS13, RT-PCR) PMID:15799026
- Zfp113: (TS21, RNA in situ) PMID:15618518
- Zfp146: (TS21, RNA in situ) PMID:15618518
- Zfp185: (TS21, RNA in situ) PMID:15618518
- Zfp2: (TS21, RNA in situ) PMID:15618518
- Zfp207: (TS21, RNA in situ) PMID:15618518
- Zfp219: (TS21, RNA in situ) PMID:15618518
- Zfp239: (TS21, RNA in situ) PMID:15618518
- Zfp24 (zinc finger protein 24): (TS21, RNA in situ) PMID:15618518
- Zfp260: (TS21, RNA in situ) PMID:15618518
- Zfp276: (TS27, RNA in situ) PMID:15618518; (TS21, RNA in situ) PMID:15618518
- Zfp287: (TS21, RNA in situ) PMID:15618518
- Zfp292: (TS21, RNA in situ) PMID:15618518
- Zfp296: (TS21, RNA in situ) PMID:15618518
- Zfp30: (TS21, RNA in situ) PMID:15618518
- Zfp319: (TS21, RNA in situ) PMID:15618518
- Zfp322a: (TS21, RNA in situ) PMID:15618518
- Zfp326 (zinc finger protein 326): (TS27, RNA in situ) PMID:15618518; (TS21, RNA in situ) PMID:15618518
- Zfp35 (zinc finger protein 35): (TS21, RNA in situ) PMID:15618518
- Zfp354b: (TS21, RNA in situ) PMID:15618518
- Zfp354c: (TS21, RNA in situ) PMID:15618518
- Zfp358: (TS21, RNA in situ) PMID:15618518
- Zfp36: (TS21, RNA in situ) PMID:15618518
- Zfp37: (TS21, RNA in situ) PMID:15618518
- Zfp382: (TS21, RNA in situ) PMID:15618518
- Zfp385a: (TS21, RNA in situ) PMID:15618518
- Zfp386: (TS21, RNA in situ) PMID:15618518
- Zfp39: (TS21, RNA in situ) PMID:15618518
- Zfp398: (TS21, RNA in situ) PMID:15618518
- Zfp41: (TS27, RNA in situ) PMID:15618518; (TS21, RNA in situ) PMID:15618518
- Zfp410 (zinc finger protein 410): (TS21, RNA in situ) PMID:15618518
- Zfp423: (TS15, RNA in situ) PMID:15048087
- Zfp46 (zinc finger protein 46): (TS27, RNA in situ) PMID:15618518; (TS21, RNA in situ) PMID:15618518
- Zfp462: (TS20, western) PMID:17353115; (TS21, RNA in situ) PMID:15618518; 2 more
- Zfp467: (TS21, RNA in situ) PMID:15618518
- Zfp503: (TS21, RNA in situ) PMID:18351672; (TS17, RNA in situ) PMID:18351672; 1 more
- Zfp52: (TS13, RT-PCR) PMID:15799026; (TS21, RNA in situ) PMID:15618518
- Zfp521: (TS21, RNA in situ) PMID:15618518; (TS27, RNA in situ) PMID:15618518
- Zfp524: (TS21, RNA in situ) PMID:15618518
- Zfp53: (TS21, RNA in situ) PMID:15618518
- Zfp536: (TS27, RNA in situ) PMID:15618518; (TS21, RNA in situ) PMID:15618518
- Zfp553: (TS21, RNA in situ) PMID:15618518
- Zfp563: (TS21, RNA in situ) PMID:15618518
- Zfp566: (TS27, RNA in situ) PMID:15618518
- Zfp568 (zinc finger protein 568): (TS19, western) PMID:23071813; (TS20, RT-PCR) PMID:23071813; 3 more
- Zfp57 (zinc finger protein 57): (TS27, RNA in situ) PMID:15618518; (TS21, RNA in situ) PMID:15618518
- Zfp59: (TS21, RNA in situ) PMID:15618518
- Zfp592: (TS13, RT-PCR) PMID:17931718
- Zfp593: (TS21, RNA in situ) PMID:15618518
- Zfp60: (TS27, RNA in situ) PMID:15618518; (TS21, RNA in situ) PMID:15618518
- Zfp62: (TS21, RNA in situ) PMID:15618518; (TS27, RNA in situ) PMID:15618518
- Zfp638: (TS21, RNA in situ) PMID:15618518
- Zfp639: (TS21, RNA in situ) PMID:15618518
- Zfp65: (TS27, RNA in situ) PMID:15618518; (TS21, RNA in situ) PMID:15618518
- Zfp668: (TS27, RNA in situ) PMID:15618518
- Zfp68: (TS27, RNA in situ) PMID:15618518; (TS21, RNA in situ) PMID:15618518
- Zfp687: (TS21, RNA in situ) PMID:15618518
- Zfp697: (TS21, RNA in situ) PMID:15618518
- Zfp704: (TS19, knock-in reporter) PMID:17693064
- Zfp740 (zinc finger protein 740): (TS21, RNA in situ) PMID:15618518
- Zfp758: (TS21, RNA in situ) PMID:15618518
- Zfp773: (TS27, RNA in situ) PMID:15618518; (TS21, RNA in situ) PMID:15618518
- Zfp777: (TS21, RNA in situ) PMID:15618518; (TS27, RNA in situ) PMID:15618518
- Zfp787: (TS21, RNA in situ) PMID:15618518
- Zfp809: (TS21, RNA in situ) PMID:15618518
- Zfp821: (TS21, RNA in situ) PMID:15618518
- Zfp862-ps: (TS27, RNA in situ) PMID:15618518; (TS21, RNA in situ) PMID:15618518
- Zfp87: (TS21, RNA in situ) PMID:15618518
- Zfp871: (TS21, RNA in situ) PMID:15618518
- Zfp9: (TS13, RT-PCR) PMID:20589882; (TS14, RT-PCR) PMID:20589882
- Zfp90: (TS21, RNA in situ) PMID:15618518
- Zfp91: (TS21, RNA in situ) PMID:15618518; (TS27, RNA in situ) PMID:15618518
- Zfp954: (TS21, RNA in situ) PMID:15618518
- Zfr: (TS21, RNA in situ) PMID:15618518
- Zhx1: (TS27, RNA in situ) PMID:15618518; (TS21, RNA in situ) PMID:15618518
- Zic1: (TS17, RT-PCR) PMID:16893423; (TS19, RNA in situ) PMID:26340333
- Zic2: (TS22, western) PMID:29391420; (TS25, RT-PCR) PMID:10677508; 3 more
- Zic3: (TS17, RT-PCR) PMID:20016822; (TS17, RT-PCR) PMID:16893423; 1 more
- Zic4: (TS27, RNA in situ) PMID:15618518; (TS21, RNA in situ) PMID:15618518
- Zic5 (zinc finger protein of the cerebellum 5): (TS27, RNA in situ) PMID:15618518; (TS13, RT-PCR) PMID:15799026; 1 more
- Zik1: (TS21, RNA in situ) PMID:15618518
- Zim1: (TS22, RT-PCR) PMID:10196374
- Zim2: (TS22, RT-PCR) PMID:15203203
- Zkscan2: (TS27, RNA in situ) PMID:15618518; (TS21, RNA in situ) PMID:15618518
- Zkscan3: (TS27, RNA in situ) PMID:15618518; (TS21, RNA in situ) PMID:15618518
- Zkscan5: (TS21, RNA in situ) PMID:15618518
- Zkscan8: (TS21, RNA in situ) PMID:15618518
- Zmat2: (TS21, RNA in situ) PMID:15618518
- Zmiz2: (TS21, RNA in situ) PMID:15618518
- Zmym2: (TS21, RNA in situ) PMID:15618518
- Znrd2: (TS18, northern) PMID:10512749
- Znrf1: (TS21, RNA in situ) PMID:15618518
- Zranb2: (TS21, RNA in situ) PMID:15618518
- Zscan2: (TS21, RNA in situ) PMID:15618518
- Zscan21: (TS21, RNA in situ) PMID:15618518
- Zxdc: (TS21, RNA in situ) PMID:15618518
- Zyx: (TS20, western) PMID:8861907; (TS27, RNA in situ) PMID:15618518; 1 more
